Organism: Mus musculus
Source: Enrichr library TRRUST Transcription Factors 2019
Set type: curated targets of a transcription factor
Resource: https://www.grnpedia.org/trrust/

Genes (121):
- Agt (angiotensinogen)
- Akt1 (Akt serine/threonine kinase 1)
- Apoe (apolipoprotein E)
- Atp12a (ATPase, H+/K+ transporting, nongastric, alpha polypeptide)
- Bcl2 (B cell leukemia/lymphoma 2)
- Bcl2a1d (B cell leukemia/lymphoma 2 related protein A1d)
- Bcl2l1 (BCL2-like 1)
- Birc3 (baculoviral IAP repeat-containing 3)
- Bmp2 (bone morphogenetic protein 2)
- Cacna1c (calcium channel, voltage-dependent, L type, alpha 1C subunit)
- Ccl12 (C-C motif chemokine ligand 12)
- Ccl2 (C-C motif chemokine ligand 2)
- Ccl20 (C-C motif chemokine ligand 20)
- Ccl5 (C-C motif chemokine ligand 5)
- Ccnd1 (cyclin D1)
- Cd38 (CD38 antigen)
- Cd40 (CD40 antigen)
- Cd80 (CD80 antigen)
- Cd86 (CD86 antigen)
- Cdk9 (cyclin dependent kinase 9)
- Cdkn1b (cyclin dependent kinase inhibitor 1B)
- Cdkn2a (cyclin dependent kinase inhibitor 2A)
- Cdx2 (caudal type homeobox 2)
- Cflar (CASP8 and FADD-like apoptosis regulator)
- Cldn5 (claudin 5)
- Col1a1 (collagen, type I, alpha 1)
- Csf1 (colony stimulating factor 1 (macrophage))
- Cxadr (coxsackie virus and adenovirus receptor)
- Cxcl10 (C-X-C motif chemokine ligand 10)
- Cxcl11 (chemokine (C-X-C motif) ligand 11)
- Cxcl15 (C-X-C motif chemokine ligand 15)
- Cxcr4 (C-X-C motif chemokine receptor 4)
- Cyp11a1 (cytochrome P450, family 11, subfamily a, polypeptide 1)
- Dcst1 (DC-STAMP domain containing 1)
- Dcst2 (DC-STAMP domain containing 2)
- Dmp1 (dentin matrix protein 1)
- Dnmt1 (DNA methyltransferase 1)
- Duox2 (dual oxidase 2)
- Ebi3 (Epstein-Barr virus induced gene 3)
- Epas1 (endothelial PAS domain protein 1)
- Fasl (Fas ligand)
- Fas (Fas cell surface death receptor)
- Fn1 (fibronectin 1)
- Fos (Fos proto-oncogene, AP-1 transcription factor subunit)
- Fth1 (ferritin heavy polypeptide 1)
- Gabre (gamma-aminobutyric acid (GABA) A receptor, subunit epsilon)
- Gli1 (GLI-Kruppel family member GLI1)
- Ngb (neuroglobin)
- Hes1 (hes family bHLH transcription factor 1)
- Hk (hook)
- Hsd11b2 (hydroxysteroid 11-beta dehydrogenase 2)
- Icam1 (intercellular adhesion molecule 1)
- Ifnb1 (interferon beta 1, fibroblast)
- Ifng (interferon gamma)
- Igf2bp2 (insulin-like growth factor 2 mRNA binding protein 2)
- Igk (immunoglobulin kappa chain complex)
- Il10 (interleukin 10)
- Il12b (interleukin 12b)
- Il2 (interleukin 2)
- Il23a (interleukin 23, alpha subunit p19)
- Il4 (interleukin 4)
- Il6 (interleukin 6)
- Il9 (interleukin 9)
- Irf4 (interferon regulatory factor 4)
- Itch (itchy, E3 ubiquitin protein ligase)
- Kdm2a (lysine (K)-specific demethylase 2A)
- Klf5 (Kruppel-like transcription factor 5)
- Klrb1c (killer cell lectin-like receptor subfamily B member 1C)
- Ltc4s (leukotriene C4 synthase)
- Map3k8 (mitogen-activated protein kinase kinase kinase 8)
- Hgf (hepatocyte growth factor)
- Met (met proto-oncogene, receptor tyrosine kinase)
- Mgmt (O-6-methylguanine-DNA methyltransferase)
- Mmp14 (matrix metallopeptidase 14 (membrane-inserted))
- Mmp3 (matrix metallopeptidase 3)
- Mmp9 (matrix metallopeptidase 9)
- Nrf1 (nuclear respiratory factor 1)
- Nfkb1 (nuclear factor of kappa light polypeptide gene enhancer in B cells 1, p105)
- Myc (Myc proto-oncogene, bHLH transcription factor)
- Nos2 (nitric oxide synthase 2, inducible)
- Tec (tec protein tyrosine kinase)
- Pdk4 (pyruvate dehydrogenase kinase, isoenzyme 4)
- Pecam1 (platelet/endothelial cell adhesion molecule 1)
- Pglyrp1 (peptidoglycan recognition protein 1)
- Phex (phosphate regulating endopeptidase homolog, X-linked)
- Ppara (peroxisome proliferator activated receptor alpha)
- Ppm1d (protein phosphatase 1D magnesium-dependent, delta isoform)
- Psme2 (proteasome (prosome, macropain) activator subunit 2 (PA28 beta))
- Ptafr (platelet-activating factor receptor)
- Pten (phosphatase and tensin homolog)
- Pgf (placental growth factor)
- Ptgs2 (prostaglandin-endoperoxide synthase 2)
- Ptpn1 (protein tyrosine phosphatase, non-receptor type 1)
- Reg3b (regenerating islet-derived 3 beta)
- Ripk2 (receptor (TNFRSF)-interacting serine-threonine kinase 2)
- Rorc (RAR-related orphan receptor gamma)
- Selp (selectin, platelet)
- Serpine2 (serine (or cysteine) peptidase inhibitor, clade E, member 2)
- Shh (sonic hedgehog signaling molecule)
- Slc1a2 (solute carrier family 1 (glial high affinity glutamate transporter), member 2)
- Slc2a4 (solute carrier family 2 (facilitated glucose transporter), member 4)
- Sod2 (superoxide dismutase 2, mitochondrial)
- Sox9 (SRY (sex determining region Y)-box 9)
- Stim1 (stromal interaction molecule 1)
- Stk39 (serine/threonine kinase 39)
- Tlr2 (toll-like receptor 2)
- Tnf (tumor necrosis factor)
- Tnfaip3 (tumor necrosis factor, alpha-induced protein 3)
- Tnfrsf4 (tumor necrosis factor receptor superfamily, member 4)
- Tnfsf13b (tumor necrosis factor (ligand) superfamily, member 13b)
- Trgc1 (T cell receptor gamma, constant 1)
- Trim63 (tripartite motif-containing 63)
- Trp53 (transformation related protein 53)
- Trp63 (transformation related protein 63)
- Trp73 (transformation related protein 73)
- Twist1 (twist basic helix-loop-helix transcription factor 1)
- Upp1 (uridine phosphorylase 1)
- Vcam1 (vascular cell adhesion molecule 1)
- Wt1 (WT1 transcription factor)
- Xiap (X-linked inhibitor of apoptosis)
- Yy1 (YY1 transcription factor)

Gene list: RELA mouse
